# Metabolism: lipid: other

Organism: Caenorhabditis elegans
Source: WormCat

Genes (27):
- acaa-2 (3-ketoacyl-CoA thiolase, mitochondrial)
- acbp-1 (Acyl-CoA-binding protein homolog 1)
- acbp-4 (ACB domain-containing protein)
- acbp-5 (Acyl-CoA-binding domain-containing protein 6)
- acbp-7 (ACB domain-containing protein)
- acdh-6 (putative acyl-CoA dehydrogenase 6)
- ads-1 (Alkyldihydroxyacetonephosphate synthase)
- agmo-1 (Alkylglycerol monooxygenase)
- alh-1 (Aldehyde dehydrogenase domain-containing protein;aldehyde dehydrogenase (NAD(+)))
- alh-2 (Aldehyde dehydrogenase domain-containing protein)
- alh-8 (putative methylmalonate-semialdehyde/malonate-semialdehyde dehydrogenase)
- C06B3.6 (DUF3444 domain-containing protein)
- cyp-31A2 (CYtochrome P450 family)
- daf-41 (Co-chaperone protein daf-41)
- F41E7.6 (Choline/carnitine acyltransferase domain-containing protein)
- fitm-2 (Acyl-coenzyme A diphosphatase FITM2)
- klf-1 (Kruppel-like factor 1)
- lpd-3 (Bridge-like lipid transfer protein family member 1 C-terminal domain-containing protein)
- ltah-1.2 (Peptidase M1 leukotriene A4 hydrolase/aminopeptidase C-terminal domain-containing protein)
- paqr-1 (Adiponectin receptor protein 1;Progestin and adipoQ receptor-like protein 1)
- paqr-2 (Adiponectin receptor protein)
- paqr-3 (Progestin and AdipoQ Receptor family)
- pges-2 (Prostaglandin E synthase 2)
- plag-15 (PhosphoLipase A2 Group)
- pqbp-1.1 (WW domain-containing protein)
- scp-1 (Sterol regulatory element-binding protein cleavage-activating protein;WD_REPEATS_REGION domain-containing protein)
- seip-1 (Seipin)
